# TBX15 (T-box transcription factor 15)

Organism: Homo sapiens
Source: ChEA3, ARCHS4 co-expression library
Content: the 300 genes whose expression follows the factor's most closely across public RNA-seq samples

Co-expressed genes (300):
MLYCD, CACNA1S, MYOT, CASQ1, MYOZ1, PYGM, SCN4A, ENO3, MYF6, MYBPC1, AMPD1, KLHL41, MYPN, ANKRD23, TXLNB, PPP1R3A, TNNI2, RYR1, TMOD4, MYLK2, TNNT3, NRAP, MYBPC2, HJV, MYL1,
SMTNL1, SLN, RPL3L, STAC3, DUSP13B, TNNT1, SMTNL2, NEB, DHRS7C, SYPL2, TRIM54, SRL, PDLIM3, ATP2A1, CKM, TNNC2, KLHL38, MYO18B, MYH2, CMYA5, LRRC30, KLHL40, FITM1, TCAP, ASB10,
SGCA, PGAM2, FBP2, LMOD2, MYADML2, APOBEC2, SMCO1, TMEM38A, PERM1, ADSS1, ACTA1, COX6A2, FHL1, MYL11, OBSCN, CACNG1, KLHL31, MB, MYOM3, TNNC1, XIRP2, JPH2, SMPX, DUSP29, FHL3,
NT5C1A, LRRC39, UCP3, PPP1R3C, FBXO40, CAV3, ASB2, LDB3, PRKAG3, ACTN2, VGLL2, ASB5, TPM2, RBM24, MYOM1, TNNI1, SEMA6C, SGCG, MYOZ3, ACTN3, MYOM2, JPH1, COQ8A, USP13, TTN,
MYH1, TCEA3, SPEG, CLCN1, UNC45B, TRDN, CKMT2, STYXL2, LRRC2, SMYD1, SYNPO2, ANKRD2, MSS51, PLPP7, PFKFB1, LRRC14B, ALPK3, ABRA, SVIL, CSRP3, CORO6, CFL2, PGM1, MUSTN1, DCAF6,
KCNJ12, MYH7, CLIC5, SGCD, AGL, PDE4DIP, TRIM63, ADPRHL1, FXYD1, SYNPO, COX7A1, KBTBD13, FBXO44, SH3BGR, ZNF106, HSPB2, SHISA4, CALML6, MYL3, HSPB6, PFKM, CA3, SIX1, DES, PACSIN3,
CAPN3, CTIF, LRRC20, TMEM233, IP6K3, CLTCL1, FYCO1, PEBP4, TACC2, MYL2, SYNPO2L, RPL7P3, IDI2, DDIT4L, SSPN, RTN2, TMEM52, ART1, LMCD1, CACNB1, PPP2R3A, PHKA1, SLC25A4, KIF1C, FBXO32,
RAPSN, ASB12, ZBTB47, OPTN, SNTA1, NEXN, KLHL30, DUSP26, ATP1B4, MYO18A, KLHL34, KBTBD12, ASB15, SRPK3, ART3, LBX1, BIN1, SETD7, MTCO1P54, ATG10, AGBL1, SAMD4A, PPP1R1A, DYRK1B, S100A1,
HSPB3, PTP4A3, PRKAA2, STBD1, HSPB7, GAMT, YBX3, GPD1L, CACNG6, NFE2L1, YIPF7, PKIA, AK1, CAP2, UBR3, DDR2, MACROD1, HRC, FNDC5, NMRK2, AXL, MAP4, GYS1, HSPB8, KIF13A,
CACNA2D1, FILIP1L, PRRX1, CAND2, MYOZ2, PLCD4, ABLIM2, MLIP, SYNM, RBMS3, EGFLAM, FABP3, CASQ2, CHRND, DMD, BNC2, HHATL, PRKG1, PDLIM5, FILIP1, FAM114A1, RHOBTB1, HOXC10, TRIM55, MAST2,
FLNC, ATP2A2, NNMT, TRIP10, PPP1R3B, GPD1, SLC25A12, FKBP9, PALMD, ANGPTL2, MYH7B, ZYG11B, MAPK12, DEPTOR, ALPK2, HNRNPA1P54, MAMSTR, CYB5R1, NNT, NOS1, PHKG1, NFIX, RAD23A, BTBD1, XIRP1,
PPP1R27, MSRB3, CTNNA3, SPTB, KCNJ11, CAV1, GRIP2, COL15A1, ITGA7, FXR1, CLMP, ACACB, AMOTL1, POPDC3, CASTOR2, ASB11, SLC4A1APP1, ADAMTS5, GBE1, CALU, PADI2, TEAD1, LMOD3, PHYH, ACHE
